REG1B (Homo sapiens): relations recorded in curated interaction databases

REG1B interacts with BAG6 (IntAct/BioGRID/HPRD) [PMID 16169070, 21900206]; CRELD2 (IntAct) [PMID 21900206]; GNB2 (BioGRID) [PMID 33961781]; HNF4A (BIND) [PMID 14988562]; NAA25 (BioGRID) [PMID 33961781]; NUP155 (BioGRID) [PMID 26344197]; REG1A (IntAct/BioGRID) [PMID 26186194, 28514442, 33961781].